Organism: Homo sapiens
Source: miEAA, NPInter mature

microRNAs (126):
hsa-miR-4259, hsa-miR-3134, hsa-miR-381-3p, hsa-miR-655-3p, hsa-miR-4330, hsa-miR-577, hsa-miR-130a-3p, hsa-miR-2278, hsa-miR-654-3p, hsa-miR-144-3p, hsa-miR-660-5p, hsa-miR-181b-5p, hsa-miR-181a-3p, hsa-miR-556-3p, hsa-miR-557, hsa-miR-4317, hsa-miR-215-5p, hsa-miR-299-3p, hsa-miR-3163, hsa-miR-615-3p, hsa-miR-1183, hsa-miR-27a-3p, hsa-miR-4320, hsa-miR-2054, hsa-miR-429,
hsa-miR-373-3p, hsa-miR-33a-3p, hsa-miR-541-3p, hsa-miR-545-3p, hsa-miR-548l, hsa-miR-1257, hsa-miR-4318, hsa-miR-452-3p, hsa-miR-664a-3p, hsa-miR-181a-2-3p, hsa-miR-200c-3p, hsa-miR-99a-3p, hsa-miR-606, hsa-miR-921, hsa-miR-641, hsa-miR-633, hsa-miR-99b-3p, hsa-miR-548g-3p, hsa-miR-499a-3p, hsa-miR-374c-5p, hsa-miR-23c, hsa-miR-1236-3p, hsa-miR-625-3p, hsa-miR-320c, hsa-miR-340-3p,
hsa-miR-200b-3p, hsa-miR-379-3p, hsa-miR-181c-3p, hsa-miR-203a-3p, hsa-miR-3162-5p, hsa-miR-497-3p, hsa-miR-4262, hsa-miR-548t-5p, hsa-miR-96-3p, hsa-miR-6807-3p, hsa-miR-1321, hsa-miR-2053, hsa-miR-27b-3p, hsa-miR-300, hsa-miR-495-3p, hsa-miR-603, hsa-miR-548p, hsa-miR-4282, hsa-miR-1243, hsa-miR-141-3p, hsa-miR-543, hsa-miR-320a-3p, hsa-miR-561-3p, hsa-miR-186-3p, hsa-miR-181d-5p,
hsa-miR-454-3p, hsa-miR-2117, hsa-miR-3143, hsa-miR-217-5p, hsa-miR-4429, hsa-miR-4311, hsa-miR-216b-5p, hsa-miR-507, hsa-miR-34b-3p, hsa-miR-195-3p, hsa-miR-323b-3p, hsa-miR-4310, hsa-miR-590-3p, hsa-miR-380-3p, hsa-miR-210-3p, hsa-miR-302c-3p, hsa-miR-597-5p, hsa-miR-570-3p, hsa-miR-1179, hsa-miR-16-2-3p, hsa-miR-455-3p, hsa-miR-9-3p, hsa-miR-369-3p, hsa-miR-23a-3p, hsa-miR-362-3p,
hsa-miR-627-5p, hsa-miR-192-3p, hsa-miR-1227-3p, hsa-miR-568, hsa-miR-2114-3p, hsa-miR-23b-3p, hsa-miR-634, hsa-miR-338-3p, hsa-miR-466, hsa-miR-548c-3p, hsa-miR-29b-1-5p, hsa-miR-505-3p, hsa-miR-3154, hsa-miR-2115-3p, hsa-miR-320d, hsa-miR-15b-5p, hsa-miR-567, hsa-miR-1284, hsa-miR-513a-3p, hsa-miR-3148, hsa-miR-616-3p, hsa-miR-148a-3p, hsa-miR-758-3p, hsa-miR-323a-3p, hsa-miR-320b,
hsa-miR-5688

microRNA set: PPP1CB
